Organism: Homo sapiens
Source: miEAA, HMDD precursor

microRNAs (1):
hsa-mir-155

microRNA set: Nephrolithiasis
